GO term: sodium ion transmembrane transporter activity
Species: Candida albicans SC5314
Database: Gene Ontology annotations
Description: Enables the transfer of sodium ions (Na+) from one side of a membrane to the other.
Identifier: GO:0015081
Synonyms: sodium transporter activity
Parent terms: is a metal ion transmembrane transporter activity
Child terms with annotated genes: P-type sodium transporter activity (2); solute:sodium symporter activity (2); sodium:proton antiporter activity (1)
Aspect: molecular function
Evidence codes: IGI genetic interaction

Genes annotated directly (1):
- CNH1 (Cnh1p): enables, IGI with SGD:S000002447, SGD:S000002446, SGD:S000004128 PMID:10832630; IGI with SGD:S000002447, SGD:S000002445, SGD:S000004128, SGD:S000002446 PMID:11522287

Further genes annotated to more specific terms (5):
- NHX1 (bifunctional K:H/Na:H antiporter)
- PHO89 (Pho89p)
- ENA2 (Na(+)-exporting P-type ATPase)
- ENA21 (Ena21p)
- CNT (Cntp)
